abnormal cumulus oophorus morphology
Mus musculus, Mouse Genome Informatics, Mammalian Phenotype annotations of single-gene genotypes

atypical formation of or inability to produce a mass of epithelial granulosa cells around the oocyte in the maturing Graafian follicle; the cumulus oophorus begins to expand dramatically when cumulus cells are induced to synthesize hyaluronic acid which aggregates in a viscous intercellular matrix

Identifier: MP:0009372
Synonyms: abnormal cumulus oophorous; abnormal cumulus ovaricus; abnormal ovigerus; abnormal proligerous disc; abnormal proligerous membrane
Parent terms: is a abnormal granulosa cell morphology

Genes whose perturbation gives this phenotype (5):
- Esr2 (estrogen receptor 2 (beta)): Esr2<tm1Unc>/Esr2<tm1Unc> PMID:9861029
- Fmr1 (fragile X messenger ribonucleoprotein 1): Fmr1<tm1Usdn>/Fmr1<tm1Usdn> PMID:22470123
- Ptx3 (pentraxin related gene): Ptx3<tm1Zuk>/Ptx3<tm1Zuk> PMID:12040004; Ptx3<tm1Mant>/Ptx3<tm1Mant> PMID:14998931
- Zp2 (zona pellucida glycoprotein 2): Zp2<tm1Dean>/Zp2<tm1Dean> PMID:11245577
- Zp3 (zona pellucida glycoprotein 3): Zp3<tm1Pmw>/Zp3<tm1Pmw> PMID:8643592
